Organism: Mus musculus
Source: Gene Ontology annotations
Aspect: molecular function
Evidence codes: IBA biological aspect of ancestor; IDA direct assay; IEA electronic annotation; IPI physical interaction; ISO sequence orthology

Genes annotated directly (3):
- Egfr: enables, IDA PMID:7678348; IBA; ISO
- Sec61b (SEC61 translocon subunit beta): enables, IEA; ISO
- Shc1 (src homology 2 domain-containing transforming protein C1): enables, IPI with Egfr PMID:15467833

GO term: epidermal growth factor binding
Binding to epidermal growth factor.
Identifier: GO:0048408
Synonyms: EGF binding
Parent terms: is a growth factor binding; is a hormone binding
